GO term: ocellus morphogenesis
Species: Drosophila melanogaster
Database: Gene Ontology annotations
Description: The process in which the anatomical structures of the ocellus are generated and organized. The ocellus is a simple visual organ of insects.
Identifier: GO:0048816
Parent terms: is a post-embryonic animal morphogenesis; is a sensory organ morphogenesis; part of eye-antennal disc morphogenesis; part of ocellus development
Aspect: biological process
Evidence codes: NAS non-traceable author statement

Genes annotated directly (1):
- oc (ocelliless): involved in, NAS PMID:10049527
